GO term: limb morphogenesis
Species: Canis lupus familiaris
Database: Gene Ontology annotations
Description: The process in which the anatomical structures of a limb are generated and organized. A limb is a paired appendage of a tetrapod used for locomotion or grasping.
Identifier: GO:0035108
Parent terms: is a appendage morphogenesis; part of limb development
Child terms with annotated genes: embryonic limb morphogenesis (18); post-embryonic limb morphogenesis (1); forelimb morphogenesis (5); hindlimb morphogenesis (4); limb joint morphogenesis (2); limb bud formation (2)
Aspect: biological process
Evidence codes: IEA electronic annotation; ISS sequence or structural similarity

Genes annotated directly (1):
- TBX4 (T-box transcription factor 4): involved in, IEA; ISS

Genes annotated directly: involved in, IEA (6):
NPR2, GLI3, PCSK5, SALL3, VPS54, PRICKLE1

Further genes annotated to more specific terms (19):
CTNNB1, HDAC1, TGFB2, SALL1, TFAP2B, SMAD4, NIPBL, MSX1, INTU, MAP3K20, TWIST1, OSR1, SP9, ZNF219, SEMA3C, NOG, TBX2, TBX5, TMEM107
